# bladder exstrophy-epispadias-cloacal exstrophy complex

Organism: Rattus norvegicus
Source: Rat Genome Database disease ontology annotations
Evidence codes: ISO sequence orthology

A physical disorder that is characterized as a spectrum of anomalies involving the urinary tract, genital tract, musculoskeletal system and sometimes the intestinal tract.

Genes annotated directly (19):
- Bmp10 (bone morphogenetic protein 10): ISO from ClinVar PMID:25741868
- Tchhl1 (trichohyalin-like 1): ISO from ClinVar PMID:25741868
- Celsr3 (cadherin, EGF LAG seven-pass G-type receptor 3): ISO from ClinVar PMID:25741868
- Wiz (WIZ zinc finger): ISO from ClinVar PMID:25741868
- Lmo7 (LIM domain 7): ISO from ClinVar PMID:25741868
- Wnt10a (Wnt family member 10A): ISO from ClinVar PMID:22581971
- Wdr81 (WD repeat domain 81): ISO from ClinVar PMID:25741868
- Wnt11 (Wnt family member 11): ISO from ClinVar PMID:25741868
- Eif6 (eukaryotic translation initiation factor 6): ISO from ClinVar PMID:25741868
- Tp63 (tumor protein p63): ISO PMID:23284286
- Spint3 (serine peptidase inhibitor, Kunitz type, 3): ISO from ClinVar PMID:25741868
- Rab23 (RAB23, member RAS oncogene family): ISO from ClinVar PMID:25741868
- Ints2 (integrator complex subunit 2): ISO from ClinVar PMID:25741868
- Egfl6 (EGF-like-domain, multiple 6): ISO from ClinVar PMID:25741868
- Tcp11l1 (t-complex 11 like 1): ISO from ClinVar PMID:25741868
- Tmem120b (transmembrane protein 120B): ISO from ClinVar PMID:25741868
- Epha1 (Eph receptor A1): ISO from ClinVar PMID:25741868
- Rpl4 (ribosomal protein L4): ISO from ClinVar PMID:25741868
- Kdm5b (lysine demethylase 5B): ISO from ClinVar PMID:25741868

Genes annotated directly: ISO from ClinVar (5):
Fzd5 Isl1 Lrp10 Wnt6 Wnt7a

Further genes annotated to more specific terms (2):
Kmt5b, Lztr1

Identifier: DOID:0080173
Synonyms: Bladder Exstrophy and Epispadias Complex; BLADDER EXSTROPHY-EPISPADIAS-CLOACAL EXTROPHY COMPLEX; exstrophy-epispadias complex
Parent terms: is a physical disorder; is a Epispadias
Child terms with annotated genes: bladder exstrophy (3)
